Organism: Rattus norvegicus
Source: Reactome, Enrichment Map gene sets
Note: members projected from human orthologs

Genes (2):
- Cd14 (CD14 molecule)
- Lbp (lipopolysaccharide binding protein)

Pathway: Transfer of LPS from LBP carrier to CD14
Identifier: 10184557
